Organism: Homo sapiens
Source: miEAA, miRPathDB GO Molecular function mature

microRNAs (6):
- hsa-miR-200c-3p
- hsa-miR-141-3p
- hsa-miR-429
- hsa-miR-126-3p
- hsa-miR-200a-3p
- hsa-miR-200b-3p

microRNA set: receptor tyrosine kinase binding
